# regulation of cardiac muscle cell contraction (GO:0086004)

Organism: Homo sapiens
Source: miEAA, GO Annotations mature

microRNAs (1):
- hsa-miR-448
